cholesterol ester storage disease
Homo sapiens, Rat Genome Database disease ontology annotations

A lysosomal acid lipase deficiency characterized by onset in childhood or later of progressive accumulation of cholesteryl esters and triglycerides primarily in the liver and spleen.

Identifier: DOID:14502
Synonyms: cholesteryl ester storage disease; partial cholesterol ester hydrolase deficiency; partial LAL deficiency; partial LIPA deficiency; partial lysosomal acid lipase deficiency
Parent terms: is a lysosomal acid lipase deficiency
Evidence codes: EXP inferred from experiment; IAGP association of genotype and phenotype; ISO sequence orthology

Genes annotated directly (2):
- LIPA (lipase A, lysosomal acid type): EXP from CTD PMID:24295952; IAGP from ClinVar; IAGP from OMIM; 11 more
- TSPO (translocator protein): ISO PMID:29074640
